# CDK16 human kinase ARCHS4 coexpression

Organism: Homo sapiens
Source: Enrichr library ARCHS4 Kinases Coexp
Set type: genes whose expression correlates most with the named gene across public RNA-seq samples
Resource: http://amp.pharm.mssm.edu/archs4

Genes (299):
ATF4, ATG9A, HNRNPUL1, EDC4, PTPRU, TAF6, INCENP, IRAK1, SENP3, NCLN, ZNF664, MAP2K2, EIF4H, TRAP1, TKT, THOP1, DAB2IP, CAPN15, PRMT1, PLXNA1, ADAM15, GTF3C1, TRAF7, ARHGDIA, CIC,
PODXL2, MAP4, DVL3, DBN1, GIT1, FASN, AP1S1, NONO, ATP2A2, ZNF703, PTMS, HCFC1, CCAR2, TRIM28, RAC3, EIF5A, PTPA, DDB1, MLLT1, CNOT3, NOMO1, TBC1D9B, MOGS, GIPC1, EIF3B,
SETD1A, FBXL19, GCN1, EIF4G1, SRCAP, HSF1, KDM5C, MRPL12, NOC2L, RAB1B, BOP1, PRPF8, HNRNPL, LLGL1, POLRMT, YBX1, MYBL2, SMPD4, NDOR1, TAOK2, SGTA, MLF2, UBQLN4, TTLL12, TMEM201,
GBF1, AP3D1, KIFC1, ABL1, PTGES2, CHERP, FAM168B, U2AF2, CSNK1E, LZTS2, DDX54, SPINDOC, ATP1A1, CLUH, TMEM259, RPL8, SREBF2, AKT1, AP2B1, ELK1, GANAB, SBF1, CLSTN1, ATN1, DAZAP1,
NEURL4, BAG6, UBAP2L, GDI1, GSK3A, CTB-50L17.10, RNF40, ICMT, PRKCSH, TBC1D16, FOXM1, SELENON, SLC4A2, ZC3H7B, NACC1, RECQL4, KLHDC3, E2F1, ZNF598, USP19, PPP5C, CARM1, PKM, GALNT2, EIF3C,
SYMPK, FASTK, AARS1, BSG, NUP188, CPSF1, CALM3, MGAT4B, SND1, LRFN4, SH3GLB2, CLPTM1, MFN2, SLC6A8, SF3A2, NT5DC2, PRPF19, VARS1, RUSF1, DVL1, RAD23B, STK25, TOMM40, FGFRL1, MEGF8,
GNB2, AKT2, SUPT5H, SLC25A23, AGAP3, NOP9, ATP13A2, YKT6, SLC27A4, TMEM184B, PRR12, ERF, PTBP1, APH1A, BTBD2, KDELR1, GPS1, FZR1, SRRT, UBE2S, RNF187, IQGAP3, CIZ1, GPC1, IRF2BP1,
RAI1, WIZ, PIK3R2, CEP170B, ZNF777, PIP5K1A, USP5, SMG5, UBE2M, DAG1, CRTAP, WDR5, RAB11FIP3, CDC42BPB, SCAF1, SLC25A10, SDF4, MINK1, SSRP1, SLC39A7, KLHL17, HDLBP, TMEM63B, FKBP4, NCOR2,
PAQR4, PRKACA, SKI, DAPK3, STRN4, HUWE1, CCDC106, SH3GL1, LMNB2, TNPO2, PACSIN3, SZRD1, MAZ, FSCN1, TMEM250, VCP, B4GALT2, STUB1, SMARCA4, ATXN2L, DYNC2I2, AP2M1, NELFB, SEC61A1, NDST1,
ATAD3A, FKBP10, MAST2, MTA1, ZDHHC8, FLII, MAP7D1, CDC42EP1, ILF3, KIF1C, SAMD4B, PFKL, INF2, AKT1S1, ZNF512B, MYBBP1A, CAPNS1, POM121, PRRC2B, MBD3, HDGF, ARFGAP1, RANGAP1, SNRNP70, PES1,
IPO4, BCAR1, PCNX3, TMEM94, CCDC85C, UPF1, CD276, ACTN4, STIP1, DUS1L, PSMD3, PTOV1, PRRC2A, CENPB, SCRIB, SF3B2, PFKP, RBM42, INPPL1, SMARCD1, LRP3, BLTP2, MTCH1, SLC2A4RG, INTS1,
SRRM2, GNB1, RABL6, MDC1, ZNF768, ANKRD52, ATXN7L3, BRD2, EEF2, PPP1R14B, KHSRP, SUPT6H, EMD, TOMM20, KLC2, ZBTB12, ANAPC2, DCTN1, CDC37, NFE2L1, REXO1, SLC1A5, PTPN23, SCYL1
